Organism: Homo sapiens
Source: miEAA, miRWalk GO mature

microRNAs (13):
- hsa-let-7f-5p
- hsa-miR-103a-3p
- hsa-miR-148b-3p
- hsa-miR-16-5p
- hsa-miR-222-3p
- hsa-miR-25-3p
- hsa-miR-301a-3p
- hsa-miR-324-5p
- hsa-miR-328-3p
- hsa-miR-335-5p
- hsa-miR-769-3p
- hsa-miR-92a-3p
- hsa-miR-935

microRNA set: GO0015643 toxin binding
